# TCS 359

Organism: Homo sapiens
Source: Probes & Drugs

Targets (4):
- FLT3 (fms related receptor tyrosine kinase 3): inhibitor; biochemical pActivity 7.38; cellular pActivity 5.54
- KMT2A (lysine methyltransferase 2A): biochemical pActivity 4.6
- MEN1 (menin 1): biochemical pActivity 4.6
- RECQL (RecQ like helicase): biochemical pActivity 4.9
